immunodeficiency-centromeric instability-facial anomalies syndrome 1
Homo sapiens, Alliance of Genome Resources disease annotations

An immunodeficiency-centromeric instability-facial anomalies syndrome characterized by autosomal recessive inheritance, facial dysmorphism and immunoglobulin deficiency of lymphocytes that has material basis in homozygous or compound heterozygous mutation in the DNMT3B gene on chromosome 20q11.2.

Identifier: DOID:0090008
Synonyms: CENTROMERIC INSTABILITY OF CHROMOSOMES 1,9 AND 16 AND IMMUNODEFICIENCY; CIID; ICF1; ICF syndrome 1; IMMUNE DEFICIENCY, VARIABLE, WITH CENTROMERIC INSTABILITY OF CHROMOSOMES 1, 9, AND 16
Parent terms: is a immunodeficiency-centromeric instability-facial anomalies syndrome
Evidence codes: IAGP association of genotype and phenotype; IEA electronic annotation

Associated genes (1):
- DNMT3B (DNA methyltransferase 3 beta): implicated via orthology, IEA based on Dnmt3b (Mmu) | implicated, IAGP PMID:10647011; IAGP
